PMC8202205-NIHMS1706275-supplement-Table S3.xlsx-Day 4 GATA6-dependent genes-GATA6-dependent mRNA Expression Day 4 Definitive Endoderm FDR 0 05 GATA6
Homo sapiens, Enrichr library Rummagene transcription factors

Study: PMC8202205
Set type: gene sets mined from supplementary tables of open-access papers
Resource: https://rummagene.com/

Genes (1508):
NET1, AGFG2, IGFBP4, GULP1, DLK1, AIDA, SHTN1, TLE2, LARP7, B4GALT1, ARHGAP10, FAT3, MOSPD1, DCPH1, WEE1, MAP7, ACVR1B, CRB2, FZD7, VARS1, EDNRA, ATOSA, SERPINE1, ANG, MIB1,
VWA1, GABRA5, PHLDB3, ANO4, TESK2, RALA, FUT8, GLUD2, HSPD1, TBC1D4, HMOX1, THBS1, SCOC, MARCHF3, MIER3, APOBEC3F, NAP1L1, PRRG4, RAB11A, NME1, AK4, PLAAT5, RHPN2, HMGA2, BST2,
MYRF, MAVS, FRMD4A, SLC1A2, PLEKHG2, PAQR5, PROB1, RAB40AL, CTSB, SWAP70, LPCAT3, ZNF217, APBA2, TWIST1, RAB3IP, CTNND2, HOMER2, TNFRSF8, FREM1, TLE4, BEX1, ARHGEF10L, LLGL2, TBX6, SLC45A3,
SLC20A1, LMBRD1, LAMP3, TM7SF2, CAMSAP3, TIAM1, PAX6, PHC1, PDZK1P1, GAS7, PCSK9, NTS, IQCK, FZD4, KIRREL1, HIF3A, ARID5B, IFNAR2, MARCKS, EPPK1, ADORA1, MAP6, DENND1B, TTC39A, JPH1,
ARHGAP27, HLA-DRB4, CCND2, NPTX2, PLD1, EMID1, ADAMTSL3, ZXDB, STAT4, RAD9A, GABARAPL1, HLA-DRB1, MTA3, RAD54L2, ZCCHC8, CRIM1, ATP9A, AP5B1, STK10, SFXN3, NOP14, ZNF679, PRDX5, SNX14, CCDC81,
HSPA12A, CYGB, SAT2, TMOD1, DOCK4, ZER1, JMJD1C, AMIGO2, NREP, IER5L, FRYL, ST6GALNAC4, NRIP3, ASPHD2, ZSWIM5, ARL4C, ZBTB18, FIGNL2, MRPS15, EEF1E1, PCDHGC3, FLNC, WDR20, SLC27A6, KLHDC7A,
GREB1, NFKBIZ, MDGA1, EXT1, TNFAIP8, KDF1, MCCC1, PPAN-P2RY11, CRELD1, MEX3A, PBXIP1, ISG15, LOXL2, PDHB, DENND5A, ELOVL7, VAV3, C5, IFRD1, IGFBP5, ANKS1B, CADM4, ALAS1, LHFPL6, XYLT2,
DBNDD1, NCSTN, MTHFD1, GNG11, IGFBP7, GABRE, RIC3, TDRP, FSTL1, OBI1, ZNF48, NPNT, SH3RF1, CASTOR2, NCS1, PLSCR4, GABRB3, GNE, TRAPPC9, ALDH1A1, NEDD9, NLRP7, MAN2B2, SLC1A3, ARHGEF11,
VIL1, CPEB2, SPSB4, FZD5, DCAF5, EGF, TFAP2A, RBPMS, BSPRY, PROM1, EXD2, SPINT2, ZNF506, GSN, SGCB, HBEGF, CACFD1, MEX3C, ALS2CL, BGN, SNAI3, MXI1, AFF1, ATAD3A, EXOC4,
CRACD, DNAL4, IL1R1, ID3, CCZ1, SLC34A2, GTF3C1, TRPT1, MORN2, CCDC24, NGFR, CAPN1, UNC50, FAT1, DENND1C, RPS6KC1, SERTAD4, TNK1, PLPP4, CLEC16A, MANEA, IFITM2, GLUD1, HHEX, COL4A2,
GPR137, TP53I11, DMD, TLE5, ATAD3B, SLC13A3, TMEM178A, MAP1A, ZC3H12A, CAV2, TBCK, MATCAP2, HDAC9, CLIP4, OGFRL1, EEF2KMT, LRIT3, CENPF, RTCA, TMEM38B, CORO2B, UACA, POU2F2, NIN, NLGN4Y,
SIAH2, NRG2, NFAM1, PRDX2, ZNF329, GNA12, SOCS1, IGFBP6, STARD8, NUP210, SULF1, PPP2R2C, SLC37A4, INF2, COL5A1, SCUBE3, APC, CFL2, HABP4, WDFY3, KIAA0513, DMXL1, VIM, RGL3, RHOBTB2,
IRF2BP2, TNRC18, PPM1J, REEP3, RAB40B, CD300E, SMIM14, CHST2, UGP2, IL11, SPHK2, ARHGAP35, HAPLN1, TFG, GNG2, NAV2, NT5DC1, PPP1R9A, PFKP, DYNC2LI1, SLAIN1, ABHD4, RALBP1, FRMD8, ABCG2,
SLC44A1, CACNA1H, HLA-DRB5, CEP192, TMEM14EP, TMC4, ATPAF2, HTATIP2, ARHGEF4, TASOR2, SHROOM4, MINDY3, ASAP1, HSPA2, CTSH, SLC27A3, BMP7, ATL2, DPP10, LAMC3, LMNB1, DHFR, PSEN1, CCN2, MAGI1,
AGPAT2, STAU2, PTPRU, CBR4, MCF2L, CWC27, PGAP6, UBE2J1, ELMOD2, PAPLN, PIP4K2C, NAGK, ST8SIA4, DPY19L1, NEURL1B, RAI2, TIMP1, NIPAL1, AIFM1, CAMKV, SLC39A11, PMM2, NQO2, LHFPL2, SLC25A10,
ADGRA2, TOM1L1, SFN, CD44, LRRC32, SIPA1L1, AOX1, CCDC71L, TSC22D3, TMCC3, CLVS2, CTDSP1, S100A16, ADAM23, HUNK, BMERB1, BMF, VIPR1, TMEM219, CTBS, BLTP3B, DSG2, PCYOX1, PPME1, PRSS16,
CARHSP1, RNF8, ADCY7, NALF2, PARVA, GSTM4, KCNK1, MAGED1, URB1, NXN, DNASE2, RFTN1, RND2, NIPSNAP3A, SORBS1, PLCB1, PUS7, EMILIN1, KCNF1, RTL8B, TTN, FYTTD1, SKIC3, SYNGAP1, CELF4,
S100A14, CDH1, TFPI2, KLF3, GPR107, PALM3, NEK3, FAM216A, PPP4R1, SLC9A5, SLC27A1, ACP3, SH3BGRL2, UGT3A1, CYBRD1, PDZK1, NDUFAF2, IRX2, DTWD2, SDC1, IGF2, PPARA, TBCA, TKT, RGS3,
RAB3D, HESX1, GREM2, PDGFB, TUBB3, GLI2, CARMIL1, MTSS1, SH3BGR, COX7A2, ZSCAN18, ACTA2, TMEM14B, ABCC1, TCP11L1, ALPK3, GAA, ERRFI1, EFNB2, SLC12A7, ENTREP1, DLG3, EXT2, FBN1, PRSS8,
RESF1, SLC12A8, PCBD1, USP44, ARHGAP28, GGCT, COTL1, RAB17, MNX1, SEPSECS, OSBPL2, GDPD1, TMEM14C, PSENEN, MYO6, MGAT4A, APOC1, DEPDC7, RALB, CCNG2, ARID3A, SUPT7L, SPOCK1, TGFBR3, MAMLD1,
CACNB3, VDAC2, CKB, TBC1D1, ARHGAP42, OPA1, ZFYVE1, RTN4RL1, TSPYL5, SATB1, CDS2, PTGR1, CCNG1, CHAF1A, LSM8, SVEP1, RTL8C, PKP3, FAM167A, TALDO1, LRP4, FBXO34, PLXNA4, MTCL1, TYRO3,
SRC, NDFIP1, GRM4, RARRES2, FHIP1B, PPP1R21, STPG1, LIF, CLTRN, FKBP10, SPINT1, HNF4A, TUT4, DPP3, FLT1, RMND1, KIF12, HS6ST3, COX7A2P2, FAM241B, MVB12A, ANTXR2, DCBLD2, CXCR4, PLS3,
KIAA0040, SEMA5A, TTYH3, LRIG1, TEAD3, CD248, CAVIN1, SLC37A1, NES, CMTM7, FTH1, PFAS, DENND4C, MYO3A, ATOSB, DLL3, FAM43A, TRMT112, MAPRE2, TMEM92, BAIAP2L1, EIF1B, NFE2L2, USP11, PRORP,
RND3, ARAP1, GPAT2, BCR, SYNDIG1, ARHGDIG, ZNF395, COL9A2, ZNF697, ARL8A, ZC3HAV1, STARD13, SLC1A5, ASF1A, ANKMY2, DNAJC6, NYAP1, AGGF1, GPHRA, APOBEC3G, PEA15, SYNRG, PIEZO2, ZNF493, SNAI2,
CDC42EP4, TVP23C-CDRT4, GADD45A, SERTAD3, SPA17, GKAP1, GNG5, LMNTD1, ASH2L, GATM, TUBA4A, DBNDD2, CHMP2A, PLEKHA7, SSC4D, PROSER2, MYLK3, LAS1L, ANXA7, FAM86B1, ASAH1, SPATS2L, LRRN1, B3GNT4, COPG2,
HTR1D, AMPD2, DHFR2, PALM, IGSF3, SNAI1, PLEKHG5, PATJ, FIBCD1, ATCAY, DOCK5, FOS, DLG5, KCNE3, PTCH1, AR, PPFIBP2, ARHGEF40, RCBTB2, PLRG1, TUBB4A, SERINC1, SEC14L2, ADCY8, ZNF764,
CYP2S1, ARHGAP9, NID2, ALPK2, F11R, TMEM131L, RBMS3, NCOA2, PRSS35, ESRP1, ZNF385C, FLOT1, GABARAPL3, NIPA1, MICU1, CCND1, GAL3ST4, COL23A1, APH1A, NLGN4X, ARHGEF5, RASSF7, TRPA1, LRAT, DDR2,
AXL, GCH1, IFITM3, PLAU, PLK2, ST7L, TXLNA, OPCML, GDF3, THY1, ITIH5, BOC, CCNI, LTBP2, ARMCX1, SLC35F1, GCNT2, TESC, EFNB1, ATAD3C, MTMR10, BNIP3, FBXL7, GTF2A2, NFKB1,
SLC22A23, GID4, LIMS1, UEVLD, AMMECR1, SCUBE1, SEMA6A, BCAT2, TWNK, PCCA, ST8SIA1, SFRP2, PSME4, LAD1, SACK1F, MCTP2, SCG2, CXXC5, GYPC, IFFO2, RUNX3, ERMP1, ADD3, MOGS, ESRP2,
MGST2, MBNL2, NOLC1, KCNA6, DIO2, PPARGC1A, KAT14, ATP6V1F, LYPD1, PRKD1, ATP6V1G1, MAP2K6, MAPK13, RPRM, PSME1, SHC1, APH1B, SLC40A1, DRC11, FOXP1, BTBD3, STX17, DPYSL2, MYCL, PEX2,
YIPF6, ZNF735, ITLN2, ISCA2, RASL12, VASP, MEPCE, IDS, RRP12, SEMA3D, JAK1, ITLN1, PACC1, EFL1, DAAM1, GLI1, SUCO, MYH9, SLC5A3, SPP1, GBGT1, EPHB6, RPS6KA2, WDR35, TP73,
NFU1, S100A13, CDKN2C, SYNPO, RNF125, PCYT1B, SCD, PRUNE2, EGFR, LTA4H, PLCD1, GALC, SMARCA1, SEMA5B, TRIO, ROR1, ZNF429, TRAPPC6B, PTPRN, PLEKHH1, IL17RA, MMP15, ELF1, FLOT2, ZXDA,
SLCO2A1, CTBP2, ANO10, EFS, LRRFIP2, RBM7, RALGPS1, KIF27, CRABP1, CADM3, FST, EOGT, MTSS2, PKHD1, CHST9, EXOC6, ATP5F1A, SYT11, FHL3, TSHZ3, PDE10A, TNS2, GART, LGR5, FBXL5,
AK4P3, NOL4L, AMER1, TSPAN5, DOCK8, PIK3CB, ETV3, CA11, FRRS1, ADAR, ARHGAP8, RHPN2P1, IRS1, FRMD4B, LARGE2, ENTPD1, SYS1, FLVCR1, NCOA4, MMP2, PLPPR3, PRAG1, TRIM13, NOMO1, CUX2,
MANEAL, JPH3, SSTR2, GLT1D1, DENND2C, LNP1, ZNF260, TENM3, RUNX1, RNF152, XPO6, UBE2W, SERINC2, GCNT4, PRKCQ, GLTP, GNG5B, GADD45B, CYRIA, LPGAT1, PAPSS1, RIPPLY3, ZNF770, NUDT14, TBXT,
TCERG1L, MALT1, MRPL22, TIPRL, SOWAHC, ITPRID1, KCNJ5, PCDHGB7, FGFR4, ZNF722, STIM2, DLGAP1, TMEM141, MYLK, DKC1, HLTF, NT5DC3, ELAVL4, FMN2, MDH1, ANAPC1, SP6, RAB37, KIF21B, PDGFD,
GSE1, GNPTAB, PPAN, RNF213, RAB31, DNAJC15, AASS, TVP23B, EPCAM, CCDC86, STT3B, SPRED1, MARCHF9, GPR83, IRF2BPL, PDE4DIP, PNMA1, TTC39B, GYG1, ACSL4, COX16, PLAUR, APOBEC3D, TMED8, PAIP2B,
INPP4B, IRF6, ARL4D, SLC25A37, CCDC80, DBT, OLFM1, NOMO3, EPSTI1, GNAI1, CDH11, EGFL7, AP1M2, SERAC1, COL4A6, LAPTM4A, SLC16A2, TVP23C, VMP1, FHOD1, RCAN3, SARAF, FAM131B, ALDH4A1, PPP1R14C,
SLIT2, CASP9, ZNF880, CNIH3, RAI14, ELK3, GPR161, PABIR1, PCOLCE, COL13A1, STC1, MN1, KLHL29, TMEM158, FIG4, PYGL, HIVEP2, RCCD1, APLNR, GNAO1, PXDN, RNF11, TMEM63B, ME2, SEPTIN3,
TSPEAR, MICAL2, CYP27A1, NUDT4, ADGRG2, FKBP11, SLC25A53, CAMKK2, PDGFRA, TLE1, TNNC1, EGLN3, BCAR1, VPS9D1, SPATA7, STX8, TRANK1, TNC, NSMCE3, ZNF488, CASTOR3P, DACT1, RNASE4, CLDN3, ATRNL1,
GLCE, GEMIN7, CXXC4, GAB1, STMN2, TCF4, PHOSPHO1, SHF, CCNDBP1, LCK, AKT3, GPHRB, RGS6, HEG1, TBC1D5, SCARB1, ADCY6, SLC49A4, WLS, TRMT1, MDFIC, PLXND1, MLYCD, PDLIM1, HIPK2,
GK5, PGF, ARL6, BORCS6, NDRG4, MYO5B, TLCD4, RAB43, THBS3, DNMBP, LRRC8B, DHX57, RPS6KA6, CDK14, ADGRG6, CAMK2D, B3GNT5, CROT, ABHD11, ABCA1, LAMA1, NOTCH3, ERBB4, HSD11B2, POLR3G,
DPP4, RUSC2, JUNB, HCN4, APOBEC3H, NRCAM, ERP29, CXCL12, ZBTB4, RTL5, MYO15B, TNIK, ZNF486, PCNX2, ELN, RCN3, S100A10, RNF208, BEX3, PLEKHG6, POLR1G, ARPC2, TFPI, PHLDA1, CNTNAP2,
BMAL2, KIF13B, SDK1, KCNH8, CCN1, MTCL3, LAMTOR5, ELAVL2, OVOL2, CDC50B, FOXA3, EBNA1BP2, NSUN7, RFX2, EXPH5, LOXL3, RAPGEF5, BOP1, ADGRB2, PLEKHB1, WDR6, APLF, FLNB, ZNF600, VAT1,
DACT2, FAM222A, DPY19L4, RTL8A, LIFR, NIBAN2, UCP2, CCDC92B, LHFPL4, PNRC1, GPC1, NSG1, FARP1, COBLL1, TMEM154, DPY30, MRAP2, DCLK1, PLCG2, MAP4K4, ITPRIP, DSC2, DAB2IP, ASRGL1, LPAR1,
COX11, ANXA6, MSC, PIP5K1B, EDNRB, KIAA0232, LY6E, PDE4C, CELSR1, HS3ST3B1, BHLHE22, IGDCC3, SLC29A4, RELN, SYNJ2BP, GPSM2, SLC25A12, JADE2, NPEPPS, NHSL1, APLP2, MSH6, GAP43, ARSK, ADAMTS9,
PLCB3, PHLPP1, AMOT, SAMD4A, PTPRJ, PKNOX2, COL26A1, ARHGEF15, COQ8A, CLTB, PDGFRB, ALCAM, COX17, TMEM135, SPRING1, RWDD3, ABCA7, CNTN1, CRB3, CYYR1, ZDHHC22, NOL6, LMO2, TPRG1L, CCDC125,
IRAK1, NEFM, SETBP1, TXNDC5, RUBCN, STX12, PACSIN2, JPH2, RASSF6, RCBTB1, CMTM4, NIT2, ALDOC, FAM20A, TGM2, STAT3, ADPRH, SOX9, ATP6V1E1, ROCK2, STXBP6, KCNK5, IWS1, YPEL5, TPM1,
ST14, GREM1, COL7A1, STX3, FMOD, RAPGEFL1, PRICKLE2, ENTR1, IDUA, CDC16, TPD52L1, MYOF, TMPRSS2, RBBP7, RASA3, SUSD3, BMPR2, SEMA4D, MCAM, TUFT1, ALDH6A1, MDK, DYSF, ANKRD13A, MARVELD3,
RASD1, ANXA1, APOE, TRDN, HLA-DRB3, WDR72, CDH8, SEMA3E, FBXL16, BCORL1, HPRT1, COL4A1, SEPTIN11, VCL, AAGAB, FRS2, VAT1L, CORO1A, TMEM63A, RGS14, BEX2, PSAP, CNTFR, SYNM, SLC9A7,
MYCLP1, COMMD2, GPATCH11, DACT3, MITF, LCAT, ADA, KLHL42, VSNL1, MCC, SRGAP1, CLCN2, PORCN, CAPN6, PIGT, MEGF10, EMB, EPS8, TCN2, S100PBP, LGALS3BP, RGMA, PRSS23, EEF1A2, ID4,
ABHD3, ENG, TMEM14DP, GALNT12, CNIH2, AKR1B1, MRPS6, RBFOX1, RAB25, UQCRB, GADD45G, CAV1, FRZB, CPT1A, GAS6, ANTXR1, COL4A5, SCN8A, AGL, SLC2A12, RAB40A, NLRP2, TBC1D9, IKBIP, APOBEC3B,
OVOL1, TMEM150C, ADAMTS15, TSPAN2, WNT5A, EHHADH, SYNDIG1L, GCC2, UST, UHRF1, TXNRD2, SIRAL2, EPB41L1, PCTP, TSG101, ARHGAP40, ADAM10, CYTH3, FLRT2, FRAS1, SPART, WDR4, CEP70, FGFRL1, TRPV6,
ETFA, PDE5A, LRRC15, TRAM2, SLC26A11, CRISPLD1, ZNF248, GDPD5, GLCCI1, FGF2, EHD3, UGCG, SFRP1, BMP1, SACS, TCEAL9, IGF2BP3, LYN, AMBRA1, RND1, SDC2, PLXDC2, SDHAF4, NIPSNAP3B, PAK1,
PCDHGA11, GRTP1, IGFBP3, RSPO4, IGSF9, PRKCA, LRRC8A, CD63, TSPAN13, TPST1, HBP1, NOG, MYADM, KSR1, TGFB2, MAP3K14, TMEM260, CBFB, PPIP5K2, SMAD2, TDRD7, PKP2, FAM86B2, RAPGEF3, ITPRID2,
NR4A2, SLC8A1, CPSF1, NPC2, SLC25A30, UPK1B, TMEM121B, ARHGEF17, PPP2R5A, POLL, COBL, ZNF687, UCHL1, RNF167, THEMIS2, ATP6V1H, TPCN1, ECHDC2, TGFB3, TRIM8, OSBP2, MTUS1, HHIP, KLC3, KCNN3,
ANKRD27, HINT3, KIAA1191, KBTBD8, AKAP12, TSPAN7, CREB3L2, FBXO36, GRK5, PFKL, ZNF423, CYB561, SBK1, FRMD8P1, LDLRAD4, SLC8A2, ANKRD13B, MB21D2, EFCAB14, CCDC88C, NAMPT, TNFRSF11B, ARHGAP23, PTPN5, EDA,
STARD4, COLEC12, EPOR, FHL1, HNF1B, GATA4, NOS1AP, OPTN, ATP8B2, ARMCX5, KANSL1L, VWA5A, UGT3A2, NOMO2, NUMB, GLIPR1, SSBP3, SALL4, LSAMP, DGKA, TRIM14, TRIB1, SERPINB6, CLDN7, MYBBP1A,
CBX2, STK3, B4GALT4, SV2A, MLPH, ITFG1, NAV1, FBLIM1, TMLHE, STAT1, SP8, EMP3, SERPINB1, COL2A1, ABCC4, STXBP2, ICA1, CDH12, PRKAB2, TNFAIP2, CSF1, CYBA, SLC12A6, SMAP1, FAM110B,
COL1A2, QTRT1, RASSF10, DMKN, ANKH, CCZ1B, MARVELD2, MAGI3, WDR44, MYO1B, PTPN14, TCF7L2, USP2, EPHB2, SLC35F3, SCARB2, ACOT8, EPB41L4A, KIF16B, KATNA1, COL11A1, CEMIP2, DIO3, MDGA2, FN3K,
RCOR3, GRAMD1B, WNT9B, TRO, ANK2, CALD1, PCDHB3, MAL2
